Organism: Homo sapiens
Source: Rat Genome Database disease ontology annotations
Evidence codes: EXP inferred from experiment; IAGP association of genotype and phenotype; IEP expression pattern; ISS sequence or structural similarity

Genes annotated directly (9):
- AIRE (autoimmune regulator): ISS from MouseDO
- APOA4 (apolipoprotein A4): IEP PMID:18343991
- CCL2 (C-C motif chemokine ligand 2): disease progression, IEP PMID:12507779
- CD86 (CD86 molecule): ISS from MouseDO
- CST3 (cystatin C): IEP PMID:11134381
- CTSB (cathepsin B): IEP PMID:11134381
- GDNF (glial cell derived neurotrophic factor): IEP PMID:9853108
- HCRT (hypocretin neuropeptide precursor): IEP PMID:15623725
- PMP22 (peripheral myelin protein 22): EXP from CTD; IAGP from OMIM; IAGP from ClinVar PMID:20516806; 2 more

Disease: Guillain-Barre syndrome
An autoimmune disease of peripheral nervous system that causes body's immune system to attack part of the peripheral nervous system.
Identifier: DOID:12842
Synonyms: acute autoimmune neuropathies; Acute Autoimmune Neuropathy; Acute Infectious Polyneuritis; acute infective polyneuritis; Acute Inflammatory Demyelinating Polyradiculoneuropathy; acute inflammatory demyelinating polyradiculopathy
Parent terms: is a autoimmune disease of peripheral nervous system; is a syndrome; is a polyradiculoneuropathy
